microRNA set: SLC25A11
Species: Homo sapiens
Database: miEAA, miRTarBase mature

microRNAs (12):
- hsa-miR-3176
- hsa-miR-3190-5p
- hsa-miR-3922-3p
- hsa-miR-4743-5p
- hsa-miR-548ae-3p
- hsa-miR-548ah-3p
- hsa-miR-548aj-3p
- hsa-miR-548am-3p
- hsa-miR-548aq-3p
- hsa-miR-548j-3p
- hsa-miR-548x-3p
- hsa-miR-5582-3p
